Gene set: dendritic cell migration
Species: Homo sapiens
Database: Harmonizome dataset GO Biological Process Annotations 2015
Description: The movement of a dendritic cell within or between different tissues and organs of the body. (Gene Ontology, GO_0036336)
Link: http://amigo.geneontology.org/amigo/term/GO:0036336
Set type: biological process

Genes (21):
ANO6, ARHGEF5, CCL19, CCL21, CCL5, CCR1, CCR2, CCR5, CCR6, CCR7, CDC42, CXCR1, CXCR2, CXCR4, DOCK8, EPS8, HMGB1, NLRP10, NLRP12, PIK3CG, TRPM4
